Organism: Homo sapiens
Source: Harmonizome dataset GO Biological Process Annotations 2015
Set type: biological process

Genes (13):
- ACIN1 (apoptotic chromatin condensation inducer 1)
- APCS (amyloid P component, serum)
- CSF1 (colony stimulating factor 1)
- CTNNBIP1 (catenin beta interacting protein 1)
- DCSTAMP (dendrocyte expressed seven transmembrane protein)
- FOXP1 (forkhead box P1)
- GPR68 (G protein-coupled receptor 68)
- HOXA7 (homeobox A7)
- IL34 (interleukin 34)
- IRF7 (interferon regulatory factor 7)
- JUN (Jun proto-oncogene, AP-1 transcription factor subunit)
- MYC (MYC proto-oncogene, bHLH transcription factor)
- ZBTB46 (zinc finger and BTB domain containing 46)

Set: regulation of monocyte differentiation
Any process that modulates the frequency, rate or extent of monocyte differentiation. (Gene Ontology, GO_0045655)
Link: http://amigo.geneontology.org/amigo/term/GO:0045655
